negative regulation of CD8-positive, alpha-beta T cell activation
Macaca mulatta, Gene Ontology annotations

Any process that stops, prevents or reduces the frequency, rate or extent of CD8-positive, alpha-beta T cell activation.

Identifier: GO:2001186
Parent terms: is a negative regulation of alpha-beta T cell activation; is a regulation of CD8-positive, alpha-beta T cell activation
Regulates: negatively regulates CD8-positive, alpha-beta T cell activation
Child terms with annotated genes: negative regulation of CD8-positive, alpha-beta T cell differentiation (2); negative regulation of CD8-positive, alpha-beta T cell proliferation (1)
Aspect: biological process
Evidence codes: IEA electronic annotation; ISS sequence or structural similarity

Genes annotated directly (4):
- DAPL1 (death associated protein like 1): involved in, IEA
- LILRB1 (leukocyte immunoglobulin like receptor B1): involved in, ISS
- CD274 (CD274 molecule): involved in, IEA
- HFE (homeostatic iron regulator): involved in, IEA

Further genes annotated to more specific terms (3):
SOCS1, VSIR, ZBTB7B
